Organism: Mus musculus
Source: Gene Ontology annotations
Aspect: biological process
Evidence codes: ISO sequence orthology

Genes annotated directly (1):
- Ptger3: involved in, ISO

GO term: prostaglandin receptor internalization
The process that results in the uptake of a prostaglandin receptor into an endocytic vesicle.
Identifier: GO:1990767
Parent terms: is a G protein-coupled receptor internalization
